Organism: Homo sapiens
Source: SynGO expert annotations, shown on human orthologs

Genes annotated directly (2):
- KIF5B (kinesin family member 5B): (Cultured neurons, Intact tissue, RNAi / shRNA, Genetic transformation, Confocal, Whole-cell patch clamp) PMID 31961321
- ZDHHC17 (zDHHC palmitoyltransferase 17): (Intact tissue, Genetic transformation, Whole-cell patch clamp, Field recordings) PMID 24277827

Synaptic term: regulation of modification of synapse structure, modulating synaptic transmission
Identifier: GO:0098987
Parent terms: under regulation of modification of synaptic structure
